Organism: Xenopus tropicalis
Source: Gene Ontology annotations
Aspect: cellular component
Evidence codes: IBA biological aspect of ancestor; ISS sequence or structural similarity

Genes annotated directly (1):
- eif2s1: part of, ISS; ISS PMID:31836389; IBA

Genes annotated directly: part of, IBA (4):
eif2s3, eif2a, eif2s2, LOC100491668

GO term: eukaryotic translation initiation factor 2 complex
Complex of three heterogeneous polypeptide chains, that form a ternary complex with initiator methionyl-tRNA and GTP. This ternary complex binds to free 40S subunit, which subsequently binds the 5' end of mRNA.
Identifier: GO:0005850
Synonyms: eIF-2; eIF2
Parent terms: is a protein-containing complex; part of cytoplasm
